UBLC1
Homo sapiens, Harmonizome dataset DepMap CRISPR Gene Dependency

cell line derived from urinary_tract (Cancer Cell Line Encyclopedia)

Link: https://depmap.org/portal/cell_line/ACH-000741
Set type: cell line
Association: gene-cell line associations by sensitivity of cell line to gene knockdown
Measurement: relative cell proliferation

Genes (378):
FCGR3B, CALM1, PITPNA, MBOAT1, LANCL2, CYP4A11, PRL, HDGFL1, FKBP9, CCNJ, MUTYH, ARMC12, SERPINF1, CDKAL1, SUMF2, CYP4A22, TPD52L3, ZNF691, YIPF6, SSR1, PSPH, ST3GAL3, SPANXN1, ITLN2, POMGNT1,
LURAP1, INCA1, TNFSF4, SSR3, CYP4X1, PHKG1, SOX4, OTOA, TCEANC2, OR52B2, MROH7, TRABD2B, OR8J3, SELENOT, MYO1C, PODXL2, CDH12, SEC16B, LRRC57, TIE1, TNNI3K, EDEM3, PTPRD, ZMYND12, CRYZ,
RASGEF1B, PPARG, OR1A2, ZNF771, TYRP1, IGSF6, NPHS2, ZBTB47, SEPTIN14, AXIN1, PEX2, SNX10, TXNDC15, BSND, SULT1A2, CDKL4, MCM9, PEX26, KNCN, PPP1R15A, CNEP1R1, CRMP1, NEXMIF, UGT1A3, PRSS36,
GOT1, RNF185, FANCC, OR52N1, GBP3, DIO1, BAG6, LRRC75B, DMRT2, PHF1, SLC5A9, UGT1A4, AUP1, MARCHF6, PMEPA1, INPP5K, FUS, DLG3, SLC26A8, SPATA22, INSL6, IFNA7, FGFBP2, PDZK1IP1, ZNF225,
CFAP57, NBN, ARHGAP29, SMIM29, CCDC180, PEX11B, GRK2, CASQ1, OR1A1, NFIA, ZNF705B, DCAF6, ATP6V1G2, GAB1, TRERF1, LCE2D, RNH1, OR10A2, SPATA17, VPS8, PEX10, KHK, HSD17B4, GRHL2, SSR2,
IFNA1, SLC35A5, ERMN, SNX4, ERICH5, CD38, CCDC74A, PTCH2, ATM, ITPR3, HIVEP3, TCTN3, C20orf202, PIAS4, KIF27, TMEM53, CRK, CYLD, SFR1, CYP11B1, ORM2, C17orf107, SIPA1L1, USP14, EMID1,
BTC, GNPNAT1, ALDH18A1, RLN2, CFAP144, OR51S1, ZNF232, SNAP29, C8A, LEPR, LRATD1, MACO1, TMEM259, ZNF594, CEBPB, GARIN4, CC2D1B, PKD2L1, ERCC1, TMEM61, DIPK1A, PLAA, LYZ, DNAI2, SLC24A4,
FANCL, ATPAF1, ALG6, DUSP10, IFNA4, NEXN, ITGA3, ALG8, LNPK, FANCE, HTN3, FANCA, RABEP2, FANCD2, UBE2G2, ZNF205, PPHLN1, KCNJ2, EDC3, RAD51B, STEEP1, ATF7IP, ETV7, OR4A5, ZNF479,
UAP1, USP1, GOLGA8M, DOCK6, UBE2J2, TSPO2, ZFP28, SWT1, TMT1A, UACA, SFRP2, RPE65, SOX9, MKS1, SZT2, PNPLA1, HERC2, TRIM50, SCNN1B, SPATA24, C2CD5, VIL1, BMP15, ZNF121, DCLRE1C,
ARL4C, CLIC4, UBE2Q1, TMEM217, SPINK7, ESPN, OR5J2, C1orf50, ZMYM2, AMDHD1, SOS1, VPS36, RAD54L, EDC4, B4GALT2, MDFIC, APEH, CCDC38, GPBP1L1, CCNE2, G3BP2, NAA80, FRS3, ENDOG, RAB3GAP2,
NLRP1, OR8K1, RANBP6, LARGE2, PPIL6, SLC22A9, IST1, STARD3, RAC3, RER1, ATF5, C11orf16, EGFR, PIGC, NIPSNAP3B, TAS2R1, SYT2, STT3A, CKAP2L, RAB40A, IL25, TCHP, BID, MYL2, PEX5,
SLC5A8, SCN1A, TMEM74B, DMP1, COLGALT2, LDLRAD1, PIGU, GPR142, SHOC2, TMEM165, PALB2, OR52M1, RAB3GAP1, ZSWIM5, OR8H1, E2F3, PBRM1, ARID3B, CYB5R5, PARP6, FGL2, KRABD5, MAST2, CXCL8, MCOLN2,
RAB18, RSU1, SPACA7, NCOA6, VAT1, ANXA7, PIGL, FANCM, VPS4B, APOB, FHIP2B, GBP5, CAMK1G, C15orf62, IFNA21, CALML6, RNF152, HECTD3, PTPN20, CCDC17, SIGLEC5, GLOD4, LRRC52, MFAP4, REEP6,
FANCI, OR13C4, BRCA1, OR7C1, SSX3, NME8, TANC2, DIO2, ZNF180, OR1E2, ZNF283, ACOX1, AMFR, OR7D2, SLC12A5, TEAD3, FBXW12, GABRP, APBB2, MKRN1, DTNB, VGLL2, HNRNPF, BCAP31, BLOC1S4,
STK35, CYP4B1, SEMA5B, DCP2, ALG10, CXCL6, MINK1, TRIM54, DUSP29, C5orf24, TCF19, KMT2A, C17orf67, SLC8A2, CELF2, TMA7, CDV3, SMIM17, PRR32, PCDHA1, DPM3, PIGN, TMEM263, ATF6B, KRTAP19-4,
EFCAB3, FASTKD1, APEX2
